Organism: Mus musculus
Source: Enrichr library TargetScan microRNA 2017
Set type: predicted targets of a microRNA
Resource: http://www.targetscan.org/

Genes (1417):
Abca12, Abca13, Abca5, Abcc4, Abhd13, Abhd17b, Abl2, Acap2, Acox1, Acsl4, Acss3, Actbl2, Actn1, Actr2, Acvr1c, Acvr2b, Adarb2, Adcy1, Adgrg6, Adhfe1, Adora3, Afap1l2, Aftph, Agl, Agpat4,
Agpat5, Agps, Agtr1a, Ahctf1, Ahnak, Ahr, Aida, Ajuba, Ak2, Akap6, Akt3, Aldh18a1, Alg10, Alg9, Amd1, Amot, Amotl2, Ank, Ankle2, Ankmy2, Ankrd12, Ankrd13c, Ankrd28, Ankrd33b, Ankrd40,
Ankrd49, Ankrd50, Ankrd55, Ankrd6, Anks1b, Ano1, Ano6, Antxr1, Antxr2, Ap1g1, Ap3d1, Ap3m2, Apba1, Apbb2, Apc, Api5, Apmap, Apool, Aqp11, Arap2, Arf6, Arglu1, Arhgap12, Arhgap19, Arhgap23,
Arhgap30, Arhgap40, Arhgap5, Arid2, Arid3b, Arid4a, Arid5b, Arl6ip5, Armc10, Arnt2, Arrdc3, Arrdc4, Asap2, Asb10, Asb4, Asb7, Asf1b, Bnc1, Astn1, Asxl2, Atad1, Atad2b, Atf5, Atf7, Atg14,
Atg4a, Atl2, Atmin, Atp11b, Atp2a2, Atp2b1, ATP5J2-PTCD1, Atp6v0e2, Atp6v1c1, Atp7a, Atp8a1, Atp8b2, Atrx, Atxn1, Atxn1l, Atxn3, Auts2, B3galt2, B3galt6, Bag4, Baz1a, Baz1b, Bbx, Bcap29, Bcl11b,
Bcl2l11, Bcl7a, Bclaf1, Bend4, Bhlhb9, Bhlhe22, Bhlhe41, Bloc1s6, Bltp3a, Bmpr1b, Bmpr2, Bpnt1, Bpnt2, Brcc3, Brip1, Brwd1, Brwd3, Btg1, Btla, C10ORF76, C11ORF87, C12ORF73, C16ORF87, C18ORF25, C1qtnf7,
C21ORF91, C2cd2, C3ORF38, C3ORF52, C5ORF30, C5ORF63, C8ORF46, C9ORF3, C9ORF66, C9orf72, Ca12, Cacna1c, Cacnb1, Cacnb2, Cacul1, Cadm1, Calcrl, Calml4, Camkk2, Camsap1, Canx, Capn6, Caprin1, Card6, Carnmt1,
Casc3, Cbfa2t2, Cbfb, Cbl, Cbll1, Cbln2, Cbx1, Cbx7, Ccdc117, Ccdc125, CCDC140, Ccdc141, Ccdc152, Ccdc3, Ccdc34, Ccdc50, Ccdc71l, Ccdc88a, Ccnd1, Ccnd3, Ccng1, Ccnj, Ccnt2, Ccsap, Ccser2,
Cd109, Cd2ap, Cd47, Cdc14a, Cdc27, Cdca4, Cdh2, Cdh8, Cdhr5, Cdip1, Cdk14, Cdk5r1, Cdk5r2, Cdk6, Cdkn1a, Cdr2, Cds2, Cdsn, Cdv3, Cdyl2, Cebpd, Cebpg, Cel, Celf1, Celf2,
Cemip2, Cep44, Cfl2, Cggbp1, Cgrrf1, Champ1, Chd5, Chd9, Chl1, Chmp2b, Chn2, Chsy1, Chsy3, Chtf8, Clcn5, Cldn2, Cldn22, Clec5a, Clic5, Clmn, Cln5, Clrn1, Clybl, Cmc1, Cmip,
Cmklr1, Cmtm4, Cnksr2, Cnot11, Cnot6l, Cnot7, Cnpy1, Cntnap2, Coa7, Cog6, Col19a1, Col24a1, Col4a3, Col5a2, Col6a1, Colgalt2, Colq, Cops2, Cops8, Cptp, Cramp1, Creb1, Crebzf, Creld1, Csnk1a1,
Csnk1d, Csnk1g1, Csnk1g3, Csnk2a2, Csrnp3, Cst9, CT45A1, CT45A2, CT45A3, Cth, Ctif, Ctnnd1, Cul5, Cyb5b, Cyb5r4, Cylc2, Cyp26a1, Cyp27b1, CYP2F1, Cyria, Cyth3, D5Ertd579e, D630045J12Rik, Daam1, Dact1,
Dars1, DAZ1, DAZ2, DAZ3, DAZ4, Dazl, Dbt, Dcaf10, Dcaf12, Dcdc2a, Dcun1d5, Dcx, Ddx1, Ddx3x, Ddx5, Ddx6, Def8, Dele1, Dennd2b, Depdc1a, Desi2, Dgcr8, Dhcr24, Dhrs1, Dhx57,
Dido1, Diras2, Dis3l, Disc1, Dixdc1, Dlgap2, Dmrt2, Dmtf1, Dna2, Dnai4, Dnaja4, Dnajb7, Dnajc27, Dnajc3, Dnajc9, Dnal1, Dnm1l, Dnm3, Dock9, Dok6, Dop1a, Dph3, Dph6, Dpm1, Dpysl2,
Drosha, Dsg1a, Dstn, Dtna, Dtwd2, Dusp16, DYNLT1, Dyrk2, E2f7, Ears2, Ebf1, Edar, Edem1, Ednrb, Eea1, Eef1a1, Eeig2, Efcab3, Efhc1, Efna5, Efnb1, Egln1, Eif1ax, Eif2ak3, Eif3j1,
Eif4a2, Eif4e3, Eif4g2, Eif5a2, Elavl2, Elovl1, Elovl6, Elovl7, Elp2, Elp4, Emb, Eml4, Enkur, Entpd7, Epb41l2, Epcam, Epha10, Epha3, Epha5, Epm2a, Epm2aip1, Eps15, Erc1, Ercc8, Ereg,
Ero1a, Errfi1, Esm1, Ets1, Ets2, Extl2, Eya4, F2rl2, Fam110b, Fam117b, Fam133b, Fam162b, Fam163a, Fam167b, Fam168b, FAM180B, Fam184a, Fam199x, Fam20b, Fam217b, Fam53b, Fam53c, Fam78a, Fam91a1, Fancd2,
Far2, Farp1, Fbn1, Fbxl20, Fbxl3, Fbxo28, Fbxo32, Fbxo34, Fen1, Fermt1, Fhdc1, Fhip2a, Fkbp4, Flvcr2, Fmn1, Fmnl3, Fnbp1l, Fnbp4, Fndc3a, Fnip1, Fnip2, Foxg1, Foxn2, Foxo3, Foxp2,
Foxr2, Frmd3, Frmd4b, Frmd6, Frs2, Fundc2, Fut4, Fzd4, Fzd8, G3bp2, Gabpa, Gabra6, Gabrb2, Galc, Galnt2, Gan, Gata4, Gba1, Gbe1, Gcc1, Gclm, Gcna, Gcsh, Gdap2, Gdf11,
Gdpd1, Gfra1, Ghr, Gja5, Gk, Gk5, Glg1, Gls, Glyr1, Gmeb2, Gna13, Gnai3, Gnb4, Gng12, Gnl1, Golga3, Gpbp1, Gpcpd1, Gpd1, Gpr153, Gpr158, Gpr17, Gpr180, Gpr26, Gpr88,
Gprasp3, Gprc5b, Gps1, Gpt2, Grip1, Grpel2, Gsg1l, Gspt1, Guca1a, Guca2b, Gxylt1, Gzf1, H2aj, H2az1, H6pd, Hapln1, Haus3, Hax1, Hbs1l, Hcfc2, Hdac2, Hdhd2, Heatr1, Hectd3, Heg1,
Hepacam, Hexim1, Hic2, Higd2a, Hipk1, Hmces, Hmgb1, Hmgb3, Hmgn3, Hnrnpa2b1, Hnrnpa3, Hnrnpc, Hnrnpd, Hnrnph3, Cpd, Hoxa1, Hoxa3, Hoxb8, Hoxc9, Hoxd10, Hoxd3, Hp1bp3, Hps1, Hpse, Htr2a,
Hycc2, Hyou1, Ifi44l, Ifnk, Igbp1, Igfn1, Igsf1, Igsf3, Ikzf2, Il17d, Il1f10, Il6ra, Ilf3, Ing1, Ing5, Inhbb, Ino80d, Insig2, Iqcj, Irak2, Irs2, Iscu, Islr, Itch, Itga6,
Itgav, Itgax, Itk, Itpk1, Itpripl2, Itsn1, Ivd, Ivns1abp, Jade1, Jam3, Jcad, Jph3, Kansl1l, Kbtbd12, Kbtbd6, Kcna4, Kcnip4, Kcnj15, Kcnk2, Kcnn3, Kcnq3, Kcnq5, Kdelr2, Kdm7a, KIAA0408,
KIAA0754, KIAA1211, KIAA1551, KIAA2026, Kidins220, Kif13b, Kif1b, Kif21b, KIF4A, Kif5b, Kiss1, Kitl, Klf3, Klf8, Klhdc10, Klhl14, Klhl15, Klhl2, Klhl23, Klhl24, Klhl32, Klhl9, Klk10, Kmo, Kndc1,
Kpna3, Kpna4, Kpna6, Krt10, Krt36, Krt74, Krtap5-5, Lactb, Lad1, Lamc2, Lamp2, Larp1b, Lcn2, Lcor, Ldaf1, Dld, Ldlrad4, Leng8, Lgals8, Lgalsl, Lgmn, Lhfpl2, Lif, Lin28b, Lmbrd2,
Lmod3, Lmtk2, Lox, Lpp, Lpxn, Lrch2, Lrig3, Lrp2bp, Lrp6, Lrp8, Lrrc19, Lrrc32, Lrrc58, Lrrc8a, Lrrc8c, Lrrn1, Lrrtm1, Lrrtm3, Lsm14a, Ltn1, Lyrm1, Macf1, Macroh2a1, Mafg, Mageb16,
Mal2, Malt1, Maml3, Man2a2, Map3k13, Map3k2, Map3k21, Map4k5, Map7d2, Map7d3, Mapk1, Mapk6, Mapk8ip3, Marchf1, Masp1, Masp2, Matn2, Mbd4, Mbl2, Mblac2, Mbnl3, Mbtps2, Mcl1, Mcu, Mdh1b,
Mdm4, Mea1, Mecp2, Med12l, Med13, Med7, Meioc, Meis1, Mettl9, Mfap3, MFSD4B, Mgarp, Mia2, Micos10, Micu3, Mid1ip1, Mier3, Mims1, Minar1, Mipol1, Mkrn1, Mlf2, Mob1a, Mob3b, Mob4,
Mocs3, Pfn2, Mpp7, Mpped2, Mrc1, Mre11a, Mrfap1, Mrpl17, Mrpl22, Mrpl30, Mrpl57, Ms4a1, Msantd3, Msr1, Mstn, Mtcl1, Mtcl3, Mtdh, Mtf2, Mthfd2l, Mtmr10, Mtmr12, Mtmr2, Mtmr3, Mtmr9,
Mtx3, Muc13, Mvb12b, Mybphl, Mycbp, Myef2, Myh10, Myo1c, Myot, Naa20, Naa50, Nabp1, Naip1, Nampt, Nanp, Nap1l3, Natd1, Nav2, Ncam2, Ncapg, Ncmap, Ncoa7, Ndc1, Ndrg3, Necab1,
Nefl, Nek2, Neo1, Neurl1a, Neurod4, Nexmif, Nf1, Nfx1, Nhlrc2, Nhs, Nin, Nkd1, Nktr, Nlk, Noct, Nova1, Cnp, Nr2c2, Nr5a2, Nrbp2, Nrip1, Nrxn1, Nsd1, Nsd2, Nsun7,
NT5C1B-RDH14, Nt5c3, Ntrk2, Nubp2, Nubpl, Nucks1, Nudt16, Nufip2, Numb, Nup35, Nup58, Nyap2, Omg, Onecut2, OR12D3, Or13a1, Or4n4, Orc4, Osbp, Osbpl1a, Otof, Otor, Otp, Otud1, Otud4,
Otud6b, Otulin, Oxct1, Pabir1, Pabir2, Pacs2, Pafah1b1, Paip2b, Pak5, Pakap, Pals1, Pank1, Pag1, Pappa, Papss2, Paqr8, Pbk, Pbx2, Pcdh11x, PCDH11Y, Pcdh15, Pcdh17, Pcdh19, Pcdh7, Pcdha1, Pcdha10,
Pcdha11, Pcdha12, Pcdha2, Pcdha3, Pcdha4, Pcdha5, Pcdha6, Pcdha7, Pcdha8, Pcdha9, Pcdhac1, Pcdhac2, Pcdhb16, Pcdhb9, Pcgf2, Pclo, Pcyt1b, Pdcd4, Pde4d, Pde5a, Pdik1l, Pdk3, Pdlim5, Pdp1, Pdpr,
Pds5b, Pdxk, Peak1, Pex19, Pfdn4, Pfkfb2, Pgap1, Pgm2l1, Pgp, Pgrmc1, Phc3, Phf13, Phf14, Phf19, Phf20l1, Phf21b, Phf3, Phip, Phyh, Pi15, Pigw, PIH1D3, Pik3c2b, Pik3c2g, Pim1,
Pja2, Pkdcc, Pkp1, Pla2g12a, Plag1, Plcb1, Plcb3, Plcxd3, Plek, Plekhf2, Plekhg1, Plin1, Pls1, Pls3, Pm20d1, Pm20d2, Pmp2, Pnpla2, Poglut2, Pogz, Polh, Polr3d, Pop1, Pou4f2, Ppara,
Ppargc1b, Ppef1, Ppfia2, Pphln1, Ppm1a, Ppme1, Ppp1r15b, Ppp1r2, Ppp3ca, Ppp3cb, Ppp6c, Prdm10, Prdm16, Prepl, Prkaa2, Prkca, Prkci, Prkd3, Prmt9, Prpf4b, Prr14l, PRR23B, Prrt2, Cap1, Psd3,
Psma5, Ptar1, Ptbp2, Ptbp3, Ptcd1, Ptch1, Ptgdr, Ptger3, Ptgr3, Ptgs1, Ptgs2, Ptp4a2, Ptpdc1, Ptpn14, Ptprc, Ptprg, Pura, Purb, Pus7l, Pwwp2a, Qki, Rab11a, Rab18, Rab21, Rab22a,
Rab34, Rab5c, Rabl3, Racgap1, Rad18, Rag2, Ralyl, Ranbp9, Rap2a, Rap2b, Rapgef5, Rasal2, Rasgrp3, Raver2, Rbbp4, Rbck1, Rbm12, Rbm15b, Rbm18, Rbm3, Rc3h1, Rcan3, Rcl1, Rdh11, Rdh14,
Rdx, Reep1, Reg4, Rem2, Rest, Rfesd, Rffl, Rftn1, Rfx7, Rhobtb3, Rimbp2, Rimkla, Rims1, Rin2, Riox2, Rit1, Rlim, Rmnd5a, Rnf126, Rnf144b, Rnf145, Rpap2, Rpe, Rpl22, Rpl34,
Rpp30, Rprd2, Rps20, Rps6ka6, Rragb, Rrm2b, Rsbn1, Rspo4, Runx1, Rybp, S100pbp, Sack1a, Sack1d, Sack1e, Sack1h, Sall1, Samd12, Samd8, Sar1a, Saraf, Satb1, Sbno1, Scai, Scamp1, Cd36,
Scn2b, Scrn1, Sdc3, Sec11a, Sec14l1, Sec23b, Secisbp2l, Selenoh, Selenoi, Sema3a, Sema3d, Senp5, Serinc5, Sertad2, Sestd1, Set, Setd5, Setd7, Aig1, Sfpq, Sftpa1, Sgcd, Sgms2, Sgtb, Sh3bgrl3,
Sh3kbp1, Sh3pxd2a, Sh3rf1, Sh3tc2, Shank2, Shc4, She, Shisa2, Shisa3, Shisa6, Shisa9, Shoc2, Shroom2, Shroom3, Sipa1, Sirpa, Six1, Slain2, Slc10a2, Slc12a1, Slc12a6, Slc16a14, Slc16a9, Slc18a1, Slc18b1,
Slc1a2, Slc20a1, Slc22a23, Slc22a3, Slc24a1, Slc24a2, Slc25a11, Slc25a17, Slc25a30, Slc26a2, Slc2a13, Slc31a1, Slc34a2, Slc35a4, Slc35f3, Slc36a1, Slc39a14, Slc39a9, Slc41a1, Slc44a1, Slc46a3, Slc72a1, Slc9a2, Smad2, Smad9,
Smarca5, Smc2, Smco4, Smg1, Smim15, Smo, Smyd4, Snai2, Snca, Snrk, Sntb2, Snx10, Snx16, Snx18, Snx2, Snx20, Snx21, Snx31, Snx6, Socs2, Socs4, Sort1, Sos1, Sos2, Sox1,
Sox12, Sox4, Sox6, Sp3, Spart, Spata4, Spata46, Spcs3, Sphkap, Spock1, Spred1, Sprn, Sptlc2, Srcin1, Srd5a3, Srgap2, Srp19, Srpk2, Srsf1, Ss18l1, St8sia1, St8sia3, Stam, Stard5, Stat1,
Stc1, Stk38, Stk4, Stmnd1, Strbp, Strn, Stx17, Stx7, Stxbp4, Suds3, Suox, Supt3, Susd2, Susd5, Syap1, Sycp2, Syngr3, Synj2, Synj2bp, Synpo2, Synpr, Syt1, Syt6, Syt9, Tab3,
Tacc1, Taco1, Tafa2, Tardbp, Tasor, Tbc1d10a, Tbc1d12, Tbc1d15, Tbc1d22b, Tbc1d25, Tbc1d9b, Tbck, Tbk1, Tc2n, Tcea1, Tcf12, Tcf4, Tdrd6, Tdrd7, Tead1, Tenm4, Tent4a, Terf2ip, Tes, Tesk2,
Tet3, Tfdp2, Tgfa, Tgfbr1, Tgif1, Tgif2, Thap6, Thbd, Thsd4, Timp2, Tipin, Tktl2, Tlcd4, Tle4, Tm9sf3, Tmbim6, Tmed5, Tmem106b, Tmem11, Tmem120b, Tmem161b, Tmem167, Tmem183a, Tmem184a, TMEM189-UBE2V1,
Tmem200a, Tmem202, Tmem232, Tmem237, Tmem26, Tmem260, Tmem263, Tmem268, Tmem33, Tmem47, Tmem60, Tmem64, Tmprss13, Tnf, Tnfaip8, Tnfrsf19, Tnfsf10, Tnfsf15, Tnrc6c, Top1, Tor1aip2, TP63, Tpm4, Tpmt, Tppp,
Tpr, Tpx2, Tram1, Tram2, Trappc8, Trat1, Trdn, Trerf1, Trim13, Trim26, Trim32, Trim36, Trim39, Trim7, Trim9, Trp53inp1, Trp53inp2, Trpa1, Trps1, Trub1, Tshz2, Tspan12, Tspan14, Tspyl1, Ttbk1,
Ttc1, TTC30A, Ttc4, Ttf2, Ttn, Tuba1a, Txndc16, Txnl4a, Txnrd1, Tyr, Tyw5, Ube2v1, Ube2v2, Ubn2, Ubr2, Ubtf, Ubxn2b, Ubxn4, Uchl5, Ufm1, Unc5a, Uqcc1, Usf3, Uso1, Usp24,
Usp30, Usp31, Usp32, Usp44, Usp47, Usp53, USP6, Usp6nl, Usp9x, Utp18, Vangl1, Vapb, Vav3, Vcpip1, Veph1, Vma21, Vps13a, Vps37a, Vps4b, Vps50, Vsir, Vwa3a, WASHC2A, WASHC2C, Wdhd1,
Wdr20, Wdr26, Wdr33, Wdr36, Wdr7, Wee2, Wipf1, Wnt5a, Wscd1, Wtap, Wwc1, Xkr4, Xkr7, Xrn1, Ybx1, Yes1, Ylpm1, Ypel2, Ythdf1, Zbtb22, Zbtb24, Zbtb41, Zbtb42, Zbtb44, Zbtb6,
Zbtb7b, Zbtb7c, Zc3h11a, Zcchc14, Zdhhc15, Zdhhc17, Zdhhc21, Zdhhc3, Zeb2, Zfp148, Zfp24, Zfp280d, Zfp322a, Zfp329, Zfp346, Zfp365, Zfp42, Zfp516, Zfp579, Zfp64, Zfp689, Zfp704, Zfp804a, Zfr, Zic2,
Zmat3, Zmym2, ZNF197, ZNF3, ZNF395, ZNF449, ZNF585A, ZNF585B, ZNF747, ZNF764, ZNF831, Zscan12, Zscan30, Zswim6, Zswim7, Zxdc

Gene list: mmu-miR-208b
